Mixed Germ Cell Tumor
Homo sapiens, DisGeNET, all sources

UMLS: C0334524
Class: Neoplastic Process

Score below 0.1, mostly text-mined (8):
ALB CGA CGB3 CYP17A1 HTC2 LEMD3 CGB5 CGB8
